Organism: Rattus norvegicus
Source: Gene Ontology annotations
Aspect: biological process
Evidence codes: IDA direct assay; IEP expression pattern; IMP mutant phenotype; ISO sequence orthology

Genes annotated directly (14):
- Bdnf (brain-derived neurotrophic factor): involved in, IEP PMID:16738805
- Hif1a (hypoxia inducible factor 1 subunit alpha): involved in, IEP PMID:18218685
- Gabrb3 (gamma-aminobutyric acid type A receptor subunit beta 3): acts upstream of or within, ISO
- Bad (BCL2-associated agonist of cell death): involved in, IEP PMID:27498600
- Casp8 (caspase 8): involved in, IEP PMID:27498600
- S100b (S100 calcium binding protein B): involved in, IEP PMID:27498600
- Gabrg2 (gamma-aminobutyric acid type A receptor subunit gamma 2): involved in, IMP PMID:16037152
- Casp9 (caspase 9): involved in, IEP PMID:27498600
- Bcl2 (BCL2, apoptosis regulator): involved in, IEP PMID:27498600
- Kcnq1 (potassium voltage-gated channel subfamily Q member 1): involved in, IDA PMID:12616988
- Slc1a1 (solute carrier family 1 member 1): acts upstream of or within, ISO | involved in, ISO
- Bax (BCL2 associated X, apoptosis regulator): involved in, IEP PMID:27498600
- Bcl2l1 (Bcl2-like 1): involved in, IEP PMID:27498600
- Casp3 (caspase 3): involved in, IEP PMID:27498600

GO term: response to anesthetic
Any process that results in a change in state or activity of a cell or an organism (in terms of movement, secretion, enzyme production, gene expression, etc.) as a result of an anesthetic stimulus. An anesthetic is a substance that causes loss of feeling, awareness, or sensation.
Identifier: GO:0072347
Synonyms: response to anaesthetic
Parent terms: is a response to chemical
